Set: hsa-miR-19b-3p
Species: Homo sapiens
Database: Harmonizome dataset MiRTarBase microRNA Targets
Link: http://mirtarbase.mbc.nctu.edu.tw/php/detail.php?mirtid=MIRT001164
Set type: microRNA
Association: target gene-microRNA associations from low-throughput or high-throughput microRNA targeting studies
Measurement: association by data aggregation

Genes (252):
ABHD5 ACVR1 ADGRL2 ADRM1 AGO1 ALAD ALG2 ANKRD10 ANKRD52 AP2B1 AP3S2 ARHGAP1 ARHGAP11A ARHGAP12 ARID4B ARL6IP1 ARRDC3 ATF2 ATM ATMIN ATP6V1C1 ATXN1 ATXN7L1 BACE1 BAHD1
BCL2L11 BLCAP BMPR2 BTBD10 BTBD3 C11orf96 CA13 CAMSAP1 CCAR2 CCND2 CCNL1 CD2AP CD46 CDK19 CENPN CEP350 CGN CLIP1 CNOT4 CNOT6 COX10 CPD CPPED1 CREB3L2 CREBL2
CSNK1G1 CTR9 CUL5 CYP19A1 CYP2U1 DAAM2 DCAF7 DCAF8 DDX6 DEGS1 DERL1 DMXL2 DNAJA2 DYNLL2 E2F8 EGLN3 EIF3L ELOVL4 ELOVL5 ENPP5 EPC1 ESR1 ESYT1 FAT3 FBXO28
FBXO8 FYCO1 GCM1 GFOD1 GMEB2 GPATCH8 HABP4 HARS1 HBP1 HEG1 HHEX HIF1AN HIPK1 HIPK3 HMGCS1 HNRNPA1 HOXA5 HOXC8 IER3IP1 IMPDH1 JARID2 KAT2B KATNAL1 KCTD10 KCTD20
KICS2 KLF10 KLHL21 KMT5B LBR LDLR LONRF1 LPGAT1 LRIG3 LRP8 LTN1 MAP7 MAPRE3 MB21D2 MBNL1 MBOAT7 MEF2D MID1IP1 MOSPD2 MPHOSPH9 MREG MRPL19 MRPL32 MTCL2 MTRR
MYCN MYLIP NACC2 NCBP2 NCKAP5 NCOA3 NDEL1 NDUFB2 NFIB NR3C1 NR3C2 NUTF2 OTUD1 OTUD4 PALLD PATL1 PDE4D PDRG1 PDZD11 PHAF1 POGZ PPP1R15B PPP6R2 PRKAA1 PRKACB
PRUNE2 PSAP PSMD9 PTEN PTP4A1 PTPN4 PTPRG PXYLP1 RAB1A RAB21 RAB34 RAB5B RAP2C RASSF1 RASSF2 RDH11 RHEBL1 RNF11 RNF111 RNF145 RNF41 ROR1 RPA2 RRAS2 SAMD1
SAMD8 SEC23B SECISBP2L SEL1L3 SEMA4C SEMA6B SERINC3 SESTD1 SGTB SHCBP1 SIX4 SLAIN1 SLC35D1 SLC44A1 SLC4A7 SLMAP SMAD4 SMARCA2 SMCR8 SMYD2 SNAPIN SOCS1 SOCS4 SON SPART
SPATA2 SPTY2D1 SRSF7 STEAP2 STK38 SYBU TAF4 TBC1D13 TBC1D25 TBC1D4 TCF4 TENT2 TENT5A TES TGFBR2 THOP1 TLR2 TMBIM6 TMEM45A TMEM9B TNRC6B TOM1L2 TPGS2 TRIM2 TRIM33
TRIM59 TRPC3 TSC22D3 USP37 VAMP3 VPS4B WBP1L WBP2 WDR26 WDR33 WEE1 XYLT2 YTHDC1 ZBTB4 ZCCHC14 ZER1 ZFAND5 ZFHX4 ZMYM2 ZNF217 ZNF417 ZNF507 ZNF521 ZNF567 ZNF644
ZNF711 ZNF721
